Organism: Schizosaccharomyces pombe
Source: Gene Ontology annotations
Aspect: biological process
Evidence codes: IDA direct assay; IMP mutant phenotype

Genes annotated directly (16):
- ctp1 (CtIP family endonuclease): involved in, IMP PMID:30104346
- msh2 (DNA mismatch repair protein): involved in, IMP PMID:6587363
- msh3 (DNA mismatch repair protein): involved in, IMP PMID:1317550; IMP PMID:6587363
- pol1 (DNA-directed DNA polymerase alpha catalytic subunit POL1): involved in, IMP PMID:6587363; IMP PMID:8423854
- pxd1 (protein Pdx1): involved in, IMP PMID:25203555
- rad16 (DNA repair endonuclease XPF): involved in, IMP PMID:6587363
- rad50 (DNA repair protein Rad50): involved in, IMP PMID:30104346
- rad52 (DNA recombination mediator Rad52 (previously Rad22)): involved in, IMP PMID:30104346
- rad54 (DNA repair protein): involved in, IDA PMID:36951094
- sap1 (switch-activating protein Sap1): involved in, IMP PMID:1915277
- swi1 (replication fork protection complex subunit Swi1): involved in, IMP PMID:6587363
- swi10 (DNA repair endonuclease non-catalytic (ERCC1) subunit Swi10): involved in, IMP PMID:11057444
- swi2 (DNA recombination mediator Swi2): involved in, IDA PMID:36951094; IMP PMID:6587363
- swi3 (replication fork protection complex subunit Swi3): involved in, IMP PMID:6587363
- swi5 (protein Swi5): involved in, IDA PMID:36951094; IMP PMID:6587363
- swi6 (heterochromatin (HP1) family chromodomain protein Swi6): involved in, IMP PMID:6587363

GO term: gene conversion at mating-type locus
The conversion of the mating-type locus from one allele to another resulting from the recombinational repair of a site-specific double-strand break at the mating-type locus with information from a silent donor sequence. There is no reciprocal exchange of information because the mating-type locus copies information from the donor sequence and the donor sequence remains unchanged.
Identifier: GO:0007534
Synonyms: strand invasion involved in gene conversion at mating-type locus
Parent terms: is a mitotic recombination; is a gene conversion; part of mating type switching
